Organism: Homo sapiens
Source: Enrichr library PFOCR Pathways 2023
Set type: genes read from a pathway figure of a published paper
Resource: https://pfocr.wikipathways.org/

Genes (11):
- AS3MT (arsenite methyltransferase)
- FOLR1 (folate receptor alpha)
- FOLR2 (folate receptor beta)
- MTHFD1 (methylenetetrahydrofolate dehydrogenase, cyclohydrolase and formyltetrahydrofolate synthetase 1)
- MTHFR (methylenetetrahydrofolate reductase)
- MTR (5-methyltetrahydrofolate-homocysteine methyltransferase)
- MTRR (5-methyltetrahydrofolate-homocysteine methyltransferase reductase)
- SLC19A1 (solute carrier family 19 member 1)
- SLC46A1 (solute carrier family 46 member 1)
- TCN2 (transcobalamin 2)
- TYMS (thymidylate synthetase)

Gene set: PMC5873983 F1
Study: PMC5873983
